# nonprogressive cerebellar ataxia with mental retardation

Organism: Rattus norvegicus
Source: Rat Genome Database disease ontology annotations
Evidence codes: ISO sequence orthology

An autosomal dominant cerebellar ataxia that is characterized by early onset of nonprogressive cerebellar ataxia, developmental delay, intellectual impairment and cerebellar atrophy, and has material basis in autosomal dominant inheritance of mutation in the CAMTA1 gene.

Genes annotated directly (6):
- Prdm16 (PR/SET domain 16): ISO from ClinVar PMID:25741868
- Smyd3 (SET and MYND domain containing 3): ISO from ClinVar PMID:25741868
- Slc9a1 (solute carrier family 9 member A1): ISO from ClinVar PMID:25741868
- Camta1 (calmodulin binding transcription activator 1): ISO from OMIM; ISO from ClinVar PMID:22693284
- Nid1 (nidogen 1): ISO from ClinVar PMID:25741868
- Camta2 (calmodulin binding transcription activator 2): ISO from ClinVar PMID:25741868

Identifier: DOID:0050998
Synonyms: CAMTA1-related condition; CAMTA1-RELATED DISORDERS; CANPMR; CECBA; CEREBELLAR DYSFUNCTION WITH VARIABLE COGNITIVE AND BEHAVIORAL ABNORMALITIES; NONPROGRESSIVE CEREBELLAR ATAXIA WITH INTELLECTUAL DISABILITY
Parent terms: is a intellectual disability; is a autosomal dominant cerebellar ataxia
